Compound: homoharringtonine
Species: Homo sapiens
Database: DSigDB
Evidence: approved drug, PubChem bioassay activity

Targets (2):
- HTT (huntingtin): Potency 0.1585 uM
- CYP3A4 (cytochrome P450 family 3 subfamily A member 4): Potency 12.5893 uM
